Organism: Homo sapiens
Source: MSigDB 2026.2.Hs, GO biological process

Members (25):
- BTK (Bruton tyrosine kinase)
- CCDC134 (coiled-coil domain containing 134)
- CD300A (CD300a molecule)
- CD300LF (CD300 molecule like family member f)
- HSPD1 (heat shock protein family D (Hsp60) member 1)
- IKBKB (inhibitor of nuclear factor kappa B kinase subunit beta)
- IRAK1 (interleukin 1 receptor associated kinase 1)
- IRAK2 (interleukin 1 receptor associated kinase 2)
- IRAK3 (interleukin 1 receptor associated kinase 3)
- IRAK4 (interleukin 1 receptor associated kinase 4)
- IRF1 (interferon regulatory factor 1)
- IRF7 (interferon regulatory factor 7)
- MAP3K7 (mitogen-activated protein kinase kinase kinase 7)
- MYD88 (MYD88 innate immune signal transduction adaptor)
- REG3G (regenerating family member 3 gamma)
- SMAD6 (SMAD family member 6)
- SMURF1 (SMAD specific E3 ubiquitin protein ligase 1)
- SMURF2 (SMAD specific E3 ubiquitin protein ligase 2)
- TGFB1 (transforming growth factor beta 1)
- TIRAP (TIR domain containing adaptor protein)
- TLR4 (toll like receptor 4)
- TLR6 (toll like receptor 6)
- TLR9 (toll like receptor 9)
- TNIP1 (TNFAIP3 interacting protein 1)
- TRAF6 (TNF receptor associated factor 6)

Gene list: GOBP_MYD88_DEPENDENT_TOLL_LIKE_RECEPTOR_SIGNALING_PATHWAY
MyD88-dependent toll-like receptor signaling pathway
Exact source: GO:0002755
